# DG-75

Organism: Homo sapiens
Source: Harmonizome dataset COSMIC Cell Line Gene Mutation Profiles
Set type: cell line
Association: gene-cell line associations by mutation of gene in cell line
Measurement: gene mutation by data aggregation

Genes (2161):
OR5W2, RDH12, OR4E2, LAMB1, SPAG8, COL11A1, COL27A1, STK40, ZNF665, LMBR1L, MIA3, XKR4, CDH5, PTCD3, BTBD6, KCNJ15, ADGRA3, DLGAP4, CORO1B, PIAS3, GOLGA8J, H2AC13, CHPF2, KIF19, ZMIZ1,
MYOD1, CYFIP1, ARHGEF11, SPOCD1, ADCY2, SPAG5, FOCAD, ESPNL, SFSWAP, GMIP, TESK2, CCDC175, MICAL1, PCDHA11, PLXNB1, LCK, HJURP, EIF4ENIF1, GPR61, PCDHA10, MYNN, DENND10, OR10V1, HSPE1, DOK7,
NFYC, ANKRD12, PCDHA6, CALHM4, ATP10A, ABCC9, SMAD4, BARD1, MATN1, ZNRF4, GOLGA5, WNK4, IFT70A, FGFBP1, OR1S2, MYH4, OR1S1, MCM5, FAP, TENT5C, R3HDM2, ATP2A1, CLCNKB, ACADSB, PGM3,
TMBIM4, ZNF226, PILRA, PISD, USP25, SPTBN5, RPF1, ABCB1, STAMBPL1, NAT10, TMEM132D, NETO1, RAG2, XRN1, TELO2, TSC1, LARP4B, EXOC4, PTPRG, PVRIG, VPS13C, GJA8, CCDC85B, WDR83, PARP4,
CNTNAP1, EIF3F, NUDT14, TULP2, CDK5RAP2, ARID4A, PTPRA, ISLR2, SAMD9L, KIF25, WDR19, FAM120A, RGS6, RIPK3, SATB2, ZNF596, PTGFRN, JPT2, B3GALT4, ARID1A, RECK, ROS1, ARR3, CD200R1, ADGRG4,
SCUBE1, SNX32, PHYKPL, PDCD10, SLC45A4, TIMD4, TNR, MMP10, ZNF827, ISL1, NCR3LG1, ELMO3, ZXDA, U2SURP, ALS2, COL6A5, EIF2B4, EPHX1, CARD16, OR1K1, CENPH, CFAP46, ZIM2, TMC6, RAB28,
KLK15, DNAH8, P4HB, COL4A2, PKLR, PPP1R14D, FAM186B, PEAR1, KNDC1, GPRIN1, LUC7L3, FNDC3A, AKAP8L, MS4A2, ARFIP2, FILIP1, PM20D1, THNSL1, WSCD1, ABLIM1, NUP43, COX6A1P2, KIT, CAMSAP1, CEP162,
NANOGNB, MAGI3, EPPIN, LDLRAD3, BRD3, ADAM23, OR1D2, RFC5, TGM6, HIVEP3, CHAT, SUPT3H, MED26, CAPRIN2, ZC3H15, ADAMTS9, NCKAP5L, NOP53, ALDH6A1, RANBP2, ATP13A2, KAT7, NEIL2, IGF2BP2, ASXL2,
FOLH1B, AMHR2, PKP1, AHCTF1, FRMD6, DDX43, TPRG1, SLCO1A2, AJAP1, PLEKHH3, SEMA3C, NRP2, TUBA3E, PLA2G4F, DYNC2H1, DRD3, KDR, SMG5, ABCF1, IPO4, ASIC1, HDAC8, KIF3C, CAMSAP3, HYCC2,
ABHD4, LEF1, TECTB, DR1, KCNJ12, APC2, CHD7, PTPRB, CDH9, ZNF133, APOB, CDCA8, COLGALT1, NRXN2, NSD1, PLEKHG3, TPO, PALB2, KCNK18, WDR27, DMTF1, FAM234A, ZNF454, CCDC149, FTHL17,
CFHR5, TLE4, TBC1D4, STRN, AFDN, MYO10, ROBO1, B4GALT3, LAMA2, RSL24D1, ZC3H14, CACNG5, OR1J1, ESR2, DCD, ATRX, AZI2, COL15A1, ZNF785, DCDC2B, SIN3B, ELL2, DCUN1D5, UPF3B, CTPS2,
SLC7A2, FLG2, PDPK1, PNKP, TGFB1I1, ZNF76, ITGAL, ROCK1, MYO1C, CHAF1B, PIK3C2G, LEPR, RUMY1, FLNB, FLCN, OR4K13, CD38, CSMD1, LYST, RNASEL, PNRC2, ZNF16, ERCC5, IRS1, CMTM4,
SBNO2, POLA2, PXDNL, LRPPRC, HYDIN, EFEMP2, DAAM2, BAG3, TRMT2A, AP3B1, GORAB, KRABD2, TBCE, TOR1AIP1, GRIPAP1, LCAT, ULBP2, PTPRD, AGBL5, SUN2, FAM151A, ARHGAP9, COPG1, SNAP91, IL6R,
HSP90AB1, ENTREP2, ZNF446, SEMA4D, MED13L, MPP3, TSPEAR, MCOLN2, SLC45A2, UNC50, SLC17A8, LRSAM1, WNK1, ATP2B2, NCOR2, AQP5, SELENOP, ZNF81, IL1RAPL2, TOX3, CNOT8, RCC2, SGIP1, MYO1G, FRMPD3,
TMEM94, ZFPL1, LRRFIP1, SORCS2, BSCL2, CPNE6, ZZEF1, TRIM17, FCGBP, HEATR5A, STYK1, MUC4, PPP1R14B, EWSR1, PALLD, FSIP2, WDR1, ZFP36L2, OSTM1, EVX1, CTSD, SREK1, ACSL6, CCDC38, OR4A47,
IFT38, COL24A1, UBA2, TCF7L2, MDM4, ERAL1, KRTAP23-1, RHOV, MAP3K6, CENPK, ARHGEF33, FOXJ2, TRIM39, ADGRG3, SLFN12L, ZSCAN4, ANKRD62, FBXO44, PRRC2C, ADGRV1, SSTR2, JPH1, KCNH3, KLHL4, MICAL2,
NOL10, ALPL, GZMA, TRHDE, GOT1, ABCD3, ZNF160, DISP1, ZNF831, COTL1, SPEN, KRT84, SHROOM2, BTN2A2, NUP155, ZNF710, MAPK7, ATP8A2, PPP1R26, AKAP13, PCDHA13, TAP1, ADSL, PDGFC, UCKL1,
TOMM70, PRR11, OIT3, BICC1, DOCK7, PHYHIPL, AP1G2, AOC3, PRKAR1B, WIPF1, DDX59, PAMR1, DUSP5, APEH, ZCCHC13, DDI1, DHRS13, SLC2A12, HLA-DQB1, ANKRD30A, NOP58, TTLL9, PCDHA2, NR1I3, NLGN3,
FNDC4, OMA1, CLPB, RIOX2, KLRC3, TMEM225, SLC16A7, MAP1A, TGFBR3, MLF1, KIAA1217, SLC24A3, SUMF1, JPH4, AHNAK, CNTNAP3, MIA2, USP47, GDF6, AXL, RHPN1, RPL3, DTX1, AVIL, EPB41L1,
DPH1, RNF103, BCL9, UBALD1, CWF19L2, SLC22A1, WDFY3, KDM4D, NYAP2, GPX7, SYNM, MINK1, ACO2, OTOG, DMBT1, TMUB1, RRBP1, DPP7, POLRMT, SKIC2, TTI1, ARHGEF37, USH2A, CCR8, ASAP1,
PCDHA5, H1-5, NPHP3, PIEZO1, RANBP3, GLUL, KCNA5, BMAL1, RTN2, BMPR2, NT5DC3, COL4A3, ESRP2, ADAMTS10, SASH1, COL21A1, KIFBP, PRKDC, KLF7, TENM4, ZNF536, SPHKAP, NEU1, ACTL6B, ERAS,
MIER2, CHMP3, RAD51AP2, CENPC, ANO8, POM121L4P, MSH4, PNLIP, ZNF804B, LZTS2, ARFGEF1, PTCHD1, MYO3A, CRYGN, DROSHA, DNASE1, DOCK10, FMO2, EXOSC10, ACP4, CLK2, ALG12, PIK3CA, HNRNPC, LCN1,
CDON, ZDHHC5, ANK2, NMT2, PCDH7, WDR33, PIK3R1, ARHGAP17, NOS1, SORL1, JUP, GPR158, PCDHB1, ABI3BP, PLA2R1, LCE5A, SLC35A2, PHF3, ZBTB46, LRRC56, PAQR9, L3MBTL1, ERVW-1, SLC41A2, LNX1,
HDLBP, EIF3H, OR4A15, APBB1IP, NFE2L1, KRR1, CCDC158, ENTPD6, EPHB1, PPP1R3A, FGFBP3, ZFHX3, FAT3, SNX33, GHDC, DIDO1, FGR, DPYD, UGT1A10, SLC26A9, STK39, GCNA, LILRB2, KLHL18, GPR45,
PROM1, GNA11, CELF4, KIF24, DERA, KERA, RP1, MUC5B, DNAJC21, CDC42BPB, VEGFB, CNGB3, TARS1, PRAMEF4, TARS3, OR5P2, SEZ6L, CD109, ZNF641, KRT82, NRP1, WHR1, OSGIN2, PCDHB11, KIF27,
ADGRE3, SLFNL1, BMP10, ZNF44, ZFP62, ADGB, PCDHA1, TUBGCP5, DIABLO, LRRC7, INHBC, ZMIZ2, PDE4D, ODAD3, ZNF605, EPRS1, COL4A5, SCN2B, RAB40B, RGL4, ZNF534, ROR2, CHD1L, WDR45B, AGT,
KCNAB3, NID1, ABCB9, SRRM4, SPRYD3, ACTG2, CASQ1, NPL, CILP, STIM2, DNAH3, TUBB1, SORBS2, COL7A1, ITGA4, PRDM10, CACNA1I, PLCL1, SMTN, CLRN3, HTR3E, ZBTB11, PIK3CB, PLXDC1, ITGA9,
ZNF341, ADAMTS5, SLC5A6, FAT1, PROX2, COL4A1, PCNX2, MLANA, PKHD1L1, ZNF527, CCDC141, GRK7, ASPM, SOX18, KRTAP4-6, DNM1L, ST8SIA3, SOX2, CAMKK2, ASPSCR1, FBXL8, CELF1, LEFTY2, COBL, SLC11A2,
RUFY3, SH3BP5, RRP15, DUOXA2, BACE1, ANK1, WBP4, BCL11B, ZNF485, RIN2, PGAM2, HERC3, PPP1R9A, RGPD1, PCDHGA1, GALNT10, NR1H4, NBPF10, GPR137B, DPY19L2, BAAT, SPIN1, MUC5AC, TBC1D2B, TMEM89,
UNC5A, FUT7, PHLDB2, STAG1, LRRIQ1, PIKFYVE, ITGA1, ANKRD31, CERS1, TUB, SOBP, ADAMTS20, PPP4R1, OR56A1, ZNF697, PCDHGA6, RUBCNL, ZNF816, SLC25A13, ARHGEF12, TP53BP1, NUP88, SLFN12, PHLPP2, MAPK8IP3,
ETV7, SLC44A4, SENP3, MOG, WDR35, CDK13, ADCY5, OTUD3, ALG14, HECW1, SREBF2, NOC3L, ACAP2, EPHA8, PDGFRB, GDPD5, MCM2, PLA2G15, KDM6B, PARM1, PEAK1, ENDOD1, ISG15, TGFBI, CSMD3,
ECE2, ASTN1, AADACL2, KRT83, BLMH, JAKMIP2, MARCHF1, PEG3, PUSL1, PCDHA9, ITGB8, FLVCR2, SCN1A, SSTR3, FAT4, FRG1, TNC, NOSTRIN, ANKRD28, NIBAN1, ZC3H12B, NEK11, MON1B, ZNF839, SPTBN4,
TMEM50B, DST, SYNPO2, SDR16C5, CHD8, PRSS36, SPACA1, GORASP1, KCNH8, KLKB1, CDH10, PCDH10, PDE3B, DIPK1C, DNER, CTSO, MTMR3, SH3BGRL3, ENC1, POM121L3P, SCUBE3, EXOC8, INTS8, TLL2, ZNF777,
NOP2, ATE1, CRB1, SFR1, KCNS2, CHMP6, SLC9A1, ZNF234, C6, SALL3, ZNF229, TLR7, PNPLA6, STK10, UGT2A3, DDX60L, KCNIP1, ICA1L, DDX3X, MUCL1, PLA2G4C, ATG9B, MAP3K4, ANO2, FBXO6,
TMC7, BTN3A1, DNAH17, CD36, UGT1A9, TET1, PRSS8, MPST, OGDH, PSMG3, GLOD4, KCNJ4, SH3BP1, FGD5, RPRD2, ZBTB44, DGKI, WDR90, IVL, SLC4A1, EGFL8, UNC5B, CRYBG2, ATP11B, CAPN2,
MYO1B, ITGAE, UBE3C, H2BC4, HK3, SUPT20H, DSC1, ZFYVE1, AK8, MCM3, ZFY, SLC35A1, PRKCZ, AMOTL1, ANKS1A, SLC39A5, DCAF8, RGPD3, PCDHGA12, YJU2B, RNF157, MCF2L2, CREM, GCNT2, VAV2,
MAP3K15, SBF1, ZNF576, LYPD3, KRT13, ICAM1, NAV3, PCDHB12, POLH, UGT1A4, PLEK2, SMARCA4, IL31, GMDS, KIAA1671, SLC35E1, TRMT10A, PKHD1, BMP6, MARK4, WNK2, BRINP2, CERS3, PCDHGB6, USP29,
CNOT3, TSHZ3, MR1, LHFPL2, ZNF875, BIVM, KIRREL1, DCTN1, CDH23, GLT8D1, REPS1, SLC8A1, OR5B3, PTF1A, XYLT2, ZNF90, MSANTD1, VPS52, ZNF609, AGRN, SLC1A2, ITPRID2, CD101, KCNT1, UGT1A1,
DVL3, ZNF253, NPAT, ABCA5, TERF1, ZC3H7B, KDM5A, ORAI1, EMILIN1, EEA1, EYS, VPS4A, KCNB2, PHKB, IRX5, ABL1, BTN3A2, NIFK, KCNA4, WDR31, SYNE2, KIF20B, NLRP7, PHOX2B, EPB41L4A,
GLRB, SLC16A3, SLC4A1AP, PRKD1, DOT1L, OPRM1, ERAP2, SHCBP1L, AADACL3, SCML2, STX17, IL23R, CTDP1, FCGR1BP, MC1R, ING4, TNPO3, DLL1, MESP2, SACK1H, INPP5J, SYNJ2, OR52E4, HSD17B4, PRB2,
ANTKMT, ZNF474, SEMG1, CLUH, MLH1, PLCE1, RNH1, MYH11, NFE2L3, DOCK3, PPM1J, TOP3A, RIMS2, FOSB, SLF2, SRCIN1, ACTL7B, CYP7B1, ZNF124, UBTD1, CLCN1, DEF6, ADCYAP1R1, PGR, RGS7,
SEPTIN5, UBR4, DIP2C, ZMYM6, ABCC8, ZNF331, ATF7IP, DPP8, HOXA3, PLEKHA6, DCAKD, RNF216, LONP2, NAF1, HADH, ZNF443, IMPG2, PRDM4, ANKRD11, ZNF613, G2E3, ALDH5A1, MRAS, TGM3, MAP2K4,
FOLR1, CRTC1, CUBN, RHBDF1, AP4S1, ULK1, TEX15, KRT17P1, PPP2R1B, OTOGL, GFM1, SSC5D, KCNK2, NCAPH, FASTKD4, UTS2, SOAT1, ASIC5, BAZ2B, SECISBP2L, MRPS11, ABCA1, CEP128, PLEKHG4, ATOSB,
SEMA5A, FPR3, GSE1, FREM2, ETV3, B4GALNT3, ABCA9, IPO11, PTN, PLK2, KMT2A, GBA1, SEMA4A, IDI1, BAZ2A, CDCA2, BOD1L1, SHPRH, DDX31, USHBP1, SLCO4C1, ABCC4, PCDHGB7, MYL6, OTUD1,
PCDHB6, LCE1E, ANKRD34A, GPR171, DAZAP1, RLN2, MS4A1, BCKDHB, CACNA1C, KLHL28, MITF, ABCB11, ALOX12B, OR6C75, RNF26, PTCH1, HSPA14, CACNA1G, PRDM2, C1R, EPHA5, GLP1R, BEND3, CTC1, NELL2,
CATSPERT, CHD3, ZNF14, DDX17, CAPN13, KTN1, CEP350, INTS1, CDCA5, CASD1, UBE2O, TAF1B, MYO1E, INSR, INTS5, IFT172, CMTR1, GIGYF2, MAGEC1, AGAP3, ITSN1, CLIC5, ADORA2A, SLC26A3, PTGER2,
DRC11, FOLR3, NINL, CTNNB1, PRIM2, ATP2B4, PLEK, CHRNB2, ODAD1, KANK4, SPIDR, MSH2, ARNT2, HERC1, TRIOBP, ARRDC1, OTOF, CCND3, CCDC83, PRMT9, ARHGAP40, JAKMIP1, STAB2, DIAPH2, DPYSL5,
H6PD, BRCA2, SETD6, SHTN1, CCDC152, MTMR8, NETO2, UPF1, SLC17A6, VWCE, FRYL, KIF2C, RHOT2, SIGLEC11, PRKCD, SLC4A8, PUM1, ABCA13, SRGN, NEIL1, SEC61A1, CBY2, KPRP, FBXO38, RIMBP2,
MBD5, ZNF92, GPLD1, PCDH15, SH2D4A, TP53, ADH4, PRG4, UGT1A8, DNAH10, PCDHA7, ANKRD18A, CNN3, TBL1XR1, TRERF1, HDGFL3, CENPS, SGO1, PDPR, NCKAP5, BRI3, TCN2, OSBPL11, SIRPG, SIGLEC5,
TFR2, FBXO25, SCAF4, FRAS1, ULK3, SACK1B, SULF1, ACTN4, NEB, FNBP4, NCOA6, CNTN6, LRP1B, FHIP1B, MYC, FIGN, RBM25, DDX42, WDFY4, SOX13, VNN2, PARN, PIGG, OR10C1, SLC19A2,
KLC3, POLD1, SMYD4, WDR45, TRPM4, ZFC3H1, FBXO32, MED12L, RAB13, SMC3, ALB, ODC1, KIF7, LMF1, NTHL1, NLRC4, APOBEC3G, PHTF2, H1-3, HLA-C, BLTP2, RBMS3, KIF14, PPM1H, NBR1,
CDAN1, UBN2, GADD45GIP1, TRIM24, INHBA, KCNAB1, TIMM22, OR5V1, KCNC2, CATSPERG, WDR87, APBB3, CNTN3, AGPAT3, XIRP2, HS3ST1, HR, ARL8A, PARP11, UTRN, SVEP1, KRT86, JAK2, HNRNPAB, MYO5B,
WNT5A, IRF8, ACSBG1, NPAS1, HELQ, GPSM2, USP9Y, HMGB4, PTPN13, TEAD3, ZNF462, RAX, GGA3, KMT2D, DNAH5, DCAF4, POGLUT2, TSPAN1, ETS1, PIF1, OR52K2, CRHR2, MORF4L1, XRN2, IGSF9B,
GPHB5, OR6V1, METAP1, EP400, ILDR2, TULP3, SFXN1, ALOX5, ATP11A, MCMDC2, LARP7, GPR85, NFKB1, DNAH1, ZNF493, EFEMP1, ERMN, JADE2, PARP12, SUGP2, WFDC6, MPC1, ZBTB16, PATL1, PCDHAC2,
ZNF431, COBLL1, NPTN, FBXL12, ANKRD27, SYVN1, WFDC1, AKAP10, FDXACB1, PLXNA3, LYPD5, ZNF503, NCF4, ACAN, APC, CNTLN, UGT1A3, PXN, PCDHGA5, PLEKHG4B, CPSF7, NPC1, ETS2, MDC1, C1QC,
OR14K1, MAS1L, CRAT, ZFPM1, ITGA8, USP32, ZNF155, NOTCH4, ZNF181, PRKCSH, GBP1, VCAN, PPP6R2, RELN, ZSCAN12, GPR27, PLEKHA3, SLC44A2, PTPA, GATAD2B, CEL, HRNR, ECPAS, CDC27, DLG1,
MMUT, STARD13, ZNF268, CACNA1E, FOXA2, LAMB3, FLNC, NR2F2, HECTD1, HRH1, PPP2R2B, ADAMTS18, PTGES3, TRPM5, PREX1, ZNF560, CMTM3, CREBBP, CADPS, TLK2, MGAM, THSD7B, GRIN3A, RBM19, ASPH,
CRYGA, DNAH2, SKI, LMCD1, ACACB, KIRREL2, UGT1A5, DENR, COL5A2, DMXL2, PKNOX1, ZFHX4, EFCAB5, CSMD2, MLX, APOL2, EPS8, GPA33, ZNF195, EPB41L5, DCTN4, WDR74, SNX21, RBM27, PIWIL2,
SYT9, ZNF586, ARSJ, ESM1, DOCK2, GRK2, GAK, GMCL1, ADAM32, MAP2K6, TRAF7, B4GALT6, NPM1, MED9, FAM171A1, ZSCAN1, AQP11, ATG5, GRIN1, SBDS, SLC12A3, LGALS12, MYH10, TLN2, VWF,
KSR1, SEC14L6, ANXA6, ALG9, CAPN8, AVPR1A, UBXN11, PANK3, CDC42SE1, LMTK2, MRPS9, PCDHA4, CPT1B, KSR2, GLI2, DNAH7, OSGIN1, CLCN7, HFM1, ADGRF1, ICAM2, SOHLH1, GCM1, ARHGAP44, DNMT1,
MYO7A, ZAP70, ATF6B, ECT2, SMC5, VANGL2, LDLR, FOXH1, SMARCA5, WDR44, CBX6, OR5D16, SPEF2, PPP2R5A, GPRIN3, NUMA1, OR13C3, SLC30A6, CP, IGF2, NECTIN2, ABCC10, HEXB, INO80D, BICRAL,
DENND2A, SOCS2, BEST1, EIF5, SLCO1C1, OR4X2, ZSCAN20, SPDYE6, ITPRIPL2, MINDY4, NR3C1, FOSL2, TM4SF1, GPAM, EPC2, DZANK1, RBM4, PPRC1, ZNF571, ITIH6, ISOC2, GBP2, ATM, LAMA5, IGSF9,
MARCKSL1, ZXDB, MEPCE, KLK13, FNDC1, DSPP, PCDHGB2, APPL1, MYO9B, ASB15, KIF1A, EIF2B3, IFNG, SEMA6A, OPLAH, ARHGAP32, PCDHGC3, CORO1A, TMF1, HUNK, MIB1, WASHC4, NPDC1, SLC35C1, ZSCAN16,
TBC1D9B, CCDC62, GSDMD, PTPN18, VARS1, BAIAP2L2, ALG10B, SCRIB, MMP17, ZNF100, IL20RB, CYP4F22, SRM, PCDHB18P, PRRG4, FARP2, ADRM1, CFAP100, SMG1, PCDHAC1, DCLK2, ARHGAP45, TRADD, ELP1, DYNC1H1,
RGL1, BSG, MAP3K13, PCLO, GPC4, ZNF311, WDR77, LPIN2, ABLIM3, SLC9A8, CREB3L3, POLR2B, CAND1, CYP2D6, CCNYL3, CA14, PCYOX1, PARVG, PLCH2, SDK1, RIPK4, DHX36, CLINT1, GET4, MAP2K7,
VPS26B, LANCL2, TAF15, PPIG, PRPH, ITIH1, ADCY8, MFSD6L, FOXJ3, TMC5, EPPK1, GSX1, HMGCLL1, CPXM2, GYPE, THOC2, CFAP65, REV3L, HOXD12, LMTK3, CENPF, SEMA4C, MUC13, ATP6V0A2, ZFP28,
BYSL, PLXNA1, TPRA1, CALHM1, TIMM44, SNTG2, ADGRL3, CHRM4, PAX9, MYO16, EPHB3, ECT2L, TMEM186, CDC37, C5, MGAT3, RBM34, PCDHA8, RFWD3, EXD2, NGF, ECHDC1, SHISA2, MDN1, TMEM129,
DCAF4L2, ZC3H7A, CRY1, UBA5, UBAC2, SLC6A5, USP42, PRDM15, MAGEE1, KDM5B, ZIC1, RGS9, ZDHHC6, EPHA10, TAF3, HTR1B, CAMTA1, MTRR, ARID1B, KAT6B, NCAPG, TRIM71, SULT4A1, SLC6A14, PNPLA3,
PKM, CES2, TMPRSS6, MED16, PPDPF, EPHA4, TDRD1, ACOT12, FBXW7, DLC1, NCAPG2, MYBPH, CRLS1, RBP4, TRPS1, PHLPP1, COL17A1, MTFMT, MRPS22, AGAP1, ADCY4, DNAH14, BTAF1, CHD6, ABCB7,
ODAM, B4GALNT4, DNAH9, LHX3, RAD52, ANKRD17, MBNL1, CD300C, CDC42BPA, PRKCH, SIPA1, GCN1, LATS1, SACS, SLC4A3, ZBTB49, PZP, ZNF729, MYCBP2, LCA5, MFSD2A, SPDYE1, CYP26B1, MYOCD, RIPOR3,
SULF2, NLRP1, TRIM33, TTC21A, COL16A1, PRLHR, NRIP1, CDYL2, SCN11A, PTPN21, GNA13, SYS1, ISL2, RPN2, TCERG1, UBXN7, SSTR5, SLIT2, HACD2, IFIH1, RNASEH1, TGS1, ZSWIM5, PRR14L, LUZP1,
OBSL1, BTG3, NMRAL1, LRBA, RBM47, PNMA5, PLPP2, GABRA4, DSCAM, CUX1, DGKD, MUCL3, PRPF6, ABCA7, BAHD1, OR5F1, YBX2, ADCY7, TIMM17A, ZNF106, PDE6B, PADI3, ARMC2, MFSD6, ZMYND8,
GGT1, GAS7, ADAD1, TRIM10, VARS2, UPP2, CYLC1, LRRN4, LPIN1, CMYA5, SPON1, PSMD5, H4C12, SCN10A, CARMIL2, NRAP, PSMA2, CD82, CCL20, LOXHD1, SIPA1L2, CDH4, EIF2S3, ZNF749, EHMT2,
IBSP, PBX2, PPFIA2, NOS3, SLC24A4, UFL1, WWC1, MUC16, PEX19, KRT80, CRY2, PELI3, ZNF628, NTN3, ZNF696, FER1L5, SETD1A, PCDHGB4, STAM, SIDT2, BRIP1, PROX1, GNAS, GTF2IRD1, CPSF6,
YME1L1, DAOA, IMMP2L, SHANK1, UGT1A7, USP24, EP300, RTTN, RUNX2, CHD5, NUP98, FA2H, LCE2B, EPG5, KDM6A, SRGAP3, PRR12, TAS1R2, KRT19, RPS5, WASHC5, BPTF, TTN, CRLF3, RPL12,
FLG, TACC1, CDHR1, RALGAPA2, KCNA6, HDAC5, UGGT1, ZNF114, LRRK1, B3GNT2, PFAS, TCF3, USP48, STRC, DAW1, BECN1, RELA, TMEM18, MMEL1, INSM2, TNXB, HNRNPU, RIMKLA, HLA-G, MYO5A,
RBL1, GPR32, NHEJ1, NLRP12, PFKP, LSM14B, EXOC5, NEDD4L, ATP8A1, CSGALNACT2, ZNF687, VSIG10, GPNMB, SLC1A7, DTL, ANKRD30B, LAMA1, RPGR, RADIL, TEX14, DHX16, TDRD6, FBN3, PLXNA4, SAG,
TJP1, STOX2, RASD2, DEK, H4C7, ABCC6, MT1E, KRT20, GNE, PPP3CA, HSPG2, PRKCB, GPR22, CFB, FLT4, TEX2, NDST1, EXTL1, XKR5, INPP5D, KIF6, UNC79, FAM193A, RASAL2, EXOC2,
ARHGAP6, COX16, CARD11, TMEM105, PKP3, SLC6A12, PLIN5, LZTR1, ARHGEF26, ENTPD4, RBL2, FMN1, TRIM27, ATP8B1, ME2, GARRE1, TCF7L1, ATP2B1, FAM81B, DUOX1, SLC36A2, FZD6, PARPBP, ZMYM2, UBR1,
NLRP11, TDRD3, FBXO48, H2BW2, TRAPPC5, NRROS, GRWD1, UNC80, RTL9, XPO6, NT5C3A, DDX41, SCARA3, TNFRSF13B, TLR3, CYP17A1, HARBI1, ZNF730, GABBR2, CCDC80, SPDL1, CPSF3, BBS12, TMEM132C, LRP2,
ZNF563, SPAST, ARAP3, PARVA, IGF1R, CAT, CASZ1, COL5A1, PPP2R3A, PCDHB2, SRP72, ATAD2, PPL, HMCN1, TMCC2, OR1Q1, MYSM1, FAM170A, TENM2, NEDD9, GBF1, PCDHA12, TDRD5, RGL3, FAM86C1P,
RBM5, ZDHHC11, KLB, PDK1, PLOD3, SNX27, TYR, TECTA, DGAT1, LOC81691, ARFGEF3, DHX32, DPYSL4, ATP2C2, BZW1, SCLY, TAS2R14, MAP3K3, KLRK1, GFI1B, RGS12, SI, FCHSD2, ATP10D, MRPL16,
CSHL1, PRICKLE2, GIMAP4, RAB3A, RPP38, TNNT2, UGT1A6, BAK1, LRP10, SOX17, CD163, CCKBR, LRP1, PCDHA3, CD163L1, ADH6, PHGDH, ABCA3, IL4, RIF1, PCDH17, ANKRD18B, CYFIP2, ARHGAP11A, N4BP2,
SMURF2, ZBED4, NDUFA3, PTEN, CLEC17A, ENTPD8, RNF19A, CLEC4G, CSPG4, RBMS2, CLDN15, AKNA, PCSK2, RLF, AHNAK2, ZNF585A, TMEM44, F5, DNM3, METTL15, CTBP1, PLA2G1B, DPP4, DIPK1A, PSD3,
ADRA2A, CDNF, IRF2BPL, CNTN4, RAB25, SARDH, REEP6, FNBP1, COIL, DPY19L4, GLG1, NAV1, CAMK2B, KRTAP10-11, FSTL5, RANBP17, NPC1L1, INO80, OTUD7A, SLC26A7, VSNL1, OR10H3, SLCO6A1, NEXMIF, SETDB1,
XPOT, SLC6A16, ELF1, CADM3, DDX12P, AXIN2, VKORC1L1, MPRIP, GRIK4, RPL22, RBM3, MYT1L, TOM1, CSTF3, SLIT3, SLC25A28, TEKT3, SH3PXD2A, NYNRIN, XYLB, CEP68, ZNF267, MICALL2, E2F7, TEX11,
LIN54, F8, KIFC3, BHLHE22, DENND11, SORCS1, SENP2, RSPH14, GUCY1B1, PTPRZ1, FOXN3
